# negative regulation of serotonin secretion

Organism: Canis lupus familiaris
Source: Gene Ontology annotations
Aspect: biological process
Evidence codes: IEA electronic annotation; ISS sequence or structural similarity

Any process that stops, prevents, or reduces the frequency, rate or extent of the regulated release of serotonin.

Genes annotated directly (1):
- HTR1B (5-hydroxytryptamine receptor 1B): involved in, ISS; IEA

Identifier: GO:0014063
Synonyms: down regulation of serotonin secretion; down-regulation of serotonin secretion; downregulation of serotonin secretion
Parent terms: is a regulation of serotonin secretion; is a negative regulation of monoatomic ion transport; is a negative regulation of secretion by cell
Regulates: negatively regulates serotonin secretion
